Organism: Homo sapiens
Source: DisGeNET, all sources
Class: Disease or Syndrome

Score 0.3 or more (1):
- PMP22 (peripheral myelin protein 22)

Score 0.1 to 0.3 (3):
- AIRE (autoimmune regulator)
- CD86 (CD86 molecule)
- TNF (tumor necrosis factor)

Score below 0.1, mostly text-mined (159):
CSF2, IL17A, LAMC2, CD1E, ALB, CD1A, HLA-DQB1, IL1B, CD1B, CD1C, IL10, TLR4, CRP, FCGR2A, ICAM1, IL2RA, IL4, ISG20, IL23A, APOE, FAS, FCGR3A, GFAP, HLA-DRB1, IL6,
ITGAM, MT-CO2, MAPK1, PTGS2, NFASC, IL17D, MYDGF, IL27, MTCO2P12, FASLG, SERPING1, CACNA1A, CD14, CD80, CD59, CDC42, CNTN1, COX8A, CRK, MAPK14, CST3, ENO2, EPHB2, ESR1, F2R,
FCGR3B, FOLH1, GALE, GJB1, GLO1, GNAO1, GOLGA4, NR3C1, CXCL1, CXCL2, HLA-DOA, HLA-DQA1, HLA-DQB2, HMGB1, HP, HPRT1, HSPA4, HSPD1, IFNG, IGHG3, IL2, IL12A, IL12B, IL18, CXCL10,
INSRR, IRF6, ITGAL, ITGB2, LEP, MBL2, MIF, NR3C2, MMP2, MMP9, MRC1, MT-CO1, NEFL, NOS2, NOS3, NPY, NPPB, PDCD1, PGF, PKD1, PLA2G1B, POMC, PRKD1, MAPK8, MAP2K7,
PSMB6, PTGS1, PTPN11, CCL2, CXCL6, SMPD2, SPP1, STAT3, TGFB1, TH, TLR2, TNFRSF1B, VIM, YY1, YWHAZ, CXCR4, AIMP2, CNTNAP1, SELENBP1, GRAP2, NOD1, AHSA1, IVNS1ABP, TUBGCP2, YWHAQ,
CABIN1, CADM1, FTSJ1, SUMF2, RNF19A, POLDIP2, SIGLEC7, ST6GALNAC4, SIGLEC9, DLL1, ICOS, IL22, FOXP3, ISYNA1, SMPD3, CSGALNACT1, RETN, LZTR1, IL21, ERVK-6, NOD2, IL33, FCRL3, FTSJ3, RBM45,
HT, PLB1, MIF-AS1, GLDN, MIR155, SIGLEC14, MIR642B, OCLN, ERVK-32

Disease: Guillain-Barre Syndrome
UMLS: C0018378
